DisGeNET
Organism: Homo sapiens
Source: Enrichr
Each entry lists genes associated with a disease.

Other specified peritonitis: BECN1, TNF, XDH, A2M, ALDOB, ESR1, ADA, ESR2
Other specified senile psychotic conditions: NGFR, CAPZB, BAX, BCL2, DRD2
Oval face: SOX18, SH2B1, EBF3, CASK, B3GALT6, CNTN1, TP63
Ovarian Fibromata: PTCH2, SUFU, PTCH1, MKI67, MIB1
Ovarian Small Cell Carcinoma: KIT, CALCA, TSPY10, TSPY3, TSPY4, SMARCA4, TSPY1
Ovarian Small Cell Carcinoma, Hypercalcemic Type: GPR132, SMARCA1, HGF, SGSM3, SMARCA4
Ovarian Teratoma: NR4A3, MOS, SNRPN, SHH, IMP3, IGHV1-12, BRAF, KRAS
Ovarian cancer stage III: TP73, ITGA5, HGF, BRCA2, CTSD, NME1, TP53, ARHGAP24
Ovarian clear cell carcinoma: MIR424, STAT3, PPP2R1A, ARID1A, STK3, DCLK1
Ovarian papillary adenocarcinoma: PRKN, PIK3CA, CDH1, CTNNB1, AKT1
Overcurvature of nail: POMP, ORC1, SETBP1, ARX, GJB6, ECE1, TP63
Overfriendliness: GTF2I, CLIP2, LIMK1, RFC2, TBL2, ELN, BAZ1B, GTF2IRD1
Overgrowth of external genitalia: CDKN1C, KCNQ1, KCNQ1OT1, NSD1, IGF2, H19-ICR, H19
Overriding aorta: NEK9, TGFB1, MEF2C, TGDS, HCCS, FGFR2
Overweight and obesity: FAAH, FTO, ACE, NMU, UCP2, IGF2, ABO, ADRA2B
Ovotesticular Disorders of Sex Development: NR5A1, DMRT1, SRY, RSPO1, SOX9
Oxalosis: SLC26A1, IL6, CCL5, CCL2, NFKB1, AGXT
PALMOPLANTAR KERATODERMA, NONEPIDERMOLYTIC: KRT1, RHBDF2, KRT80, KRT16, AQP5, TSC1, CYGB
PAROXYSMAL EXTREME PAIN DISORDER: MCF2L2, SCN11A, SCN9A, SCN10A, CPSF4, IDS
PERIODONTITIS, LOCALIZED AGGRESSIVE: TLR2, IL1B, MYOM2, DGKA, CLU
PEROXISOME BIOGENESIS DISORDER, COMPLEMENTATION GROUP A: TBX1, MCCC1, BMS1, GLYAT, CDC73, CGA, PEX26, ACACA
PHEOCHROMOCYTOMA, SUSCEPTIBILITY TO: RET, MAX, TMEM127, GDNF, DMBT1, VHL, SDHD, SDHB
PIGMENTARY DISORDER, RETICULATE, WITH SYSTEMIC MANIFESTATIONS: POLA1, ACE, RBP3, CCL2, HMGB1, TNF
PITUITARY ADENOMA, FAMILIAL ISOLATED (disorder): CDKN1B, AIP, PRL, CIB1, MEN1
POLYCYSTIC LIVER DISEASE 1: HDAC6, PKD1, PRKCSH, LRP5, SEC63, FBN1
PROSTATE CANCER, SOMATIC: AR, KLF6, ZFHX3, CHEK2, PTEN, MAD1L1
PULMONARY HYPERTENSION, PRIMARY, DEXFENFLURAMINE-ASSOCIATED: HDAC5, BMPR2, HDAC4, HDAC1, CAV1, KCNK3, SMAD9
Pachyonychia Congenita, Jadassohn Lewandowsky Type: KRT6A, KRT17, KRT16, EHMT1, ZGLP1, GCG, INS, KRT6B
Pain in limb: TGFB1, POMC, MCF2L2, RIF1, TREX1, NEB, CLCN1
Pain in lower limb: IL6, MYOT, PIK3CA, PRKRA, MT-TK, PHEX
Painless fractures due to injury: KIF1A, SCN9A, WNK1, MPV17, NGF, RETREG1
Pallister-Killian syndrome: MEIS2, UQCRB, IGHV1-12, MIR1244-1, ZFPM2
Palmar hyperhidrosis: COL17A1, LAMA3, LAMB3, ITGB4, LAMC2
Palmar telangiectasia: GPR35, SOX18, MST1, LBR, TCF4
Palmo-Mental Reflex: CHRNB2, ATXN7, TTPA, PMP22, ABAT
Palmoplantar cutis laxa: C1R, PLOD1, ZNF469, ATP6V0A2, FGFR2
Pancreatic Cholera: SST, TH, IFNA1, NPY, CRH, TAC1, VIP, MEN1
Pancreatic Intraepithelial Neoplasia-3: MIR216A, SMAD4, CDKN2A, MIR196B, CADM1, MIR708
Pancreatic Pseudocyst: PRSS1, ALDH2, ADH1B, ALB, PTCH1, SPINK1
Pancreatic adenocarcinoma metastatic: MSLN, MIR10A, IGF1, BRCA2, EGFR, LOXL2, CD44
